# PP242

Organism: Homo sapiens
Source: DSigDB
Evidence: ChEMBL activity

Targets (2):
- MAPK3 (mitogen-activated protein kinase 3)
- MAPK1 (mitogen-activated protein kinase 1)
